Organism: Rattus norvegicus
Source: Gene Ontology annotations
Aspect: molecular function
Evidence codes: IBA biological aspect of ancestor; IDA direct assay; IEA electronic annotation; IMP mutant phenotype; ISO sequence orthology; ISS sequence or structural similarity; TAS traceable author statement

Genes annotated directly (4):
- Cpt1b: enables, IDA PMID:11934665; IDA PMID:24222496; IMP PMID:8636126; IEA; 2 more
- Cpt2: enables, IDA PMID:12200419; IMP PMID:2355018; IDA PMID:9136891; IEA; 3 more
- Cpt1a: enables, IDA PMID:11790778; IDA PMID:11988095; IDA PMID:12499375; IDA PMID:12540837; 12 more
- Cpt1c: enables, IDA PMID:18192268

Shown not to apply (1):
- Cpt1c : enables, IDA PMID:24222496

GO term: carnitine O-palmitoyltransferase activity
Catalysis of the reaction: palmitoyl-CoA + L-carnitine = CoA + L-palmitoylcarnitine.
Identifier: GO:0004095
Parent terms: is a carnitine O-acyltransferase activity; is a O-palmitoyltransferase activity
